# GO0014824 artery smooth muscle contraction

Organism: Mus musculus
Source: miEAA, miRWalk GO mature

microRNAs (1):
mmu-miR-324-3p
